GO term: response to acidic pH
Species: Escherichia coli K-12
Database: Gene Ontology annotations
Description: Any process that results in a change in state or activity of a cell or an organism (in terms of movement, secretion, enzyme production, gene expression, etc.) as a result of a pH stimulus with pH < 7. pH is a measure of the acidity or basicity of an aqueous solution.
Identifier: GO:0010447
Parent terms: is a response to pH
Child terms with annotated genes: cellular response to acidic pH (27)
Aspect: biological process
Evidence codes: EXP inferred from experiment; IBA biological aspect of ancestor; IDA direct assay; IEA electronic annotation; IEP expression pattern; IMP mutant phenotype; TAS traceable author statement

Genes annotated directly (15):
- asr (periplasmic chaperone Asr): involved in, IEP PMID:10094685; IMP PMID:12670971
- clcB (putative chloride:H(+) antiporter ClcB): involved in, IEA
- evgS (sensor histidine kinase EvgS): acts upstream of or within, IDA PMID:24957621 | involved in, IEA
- focA (formate channel FocA): involved in, TAS PMID:27735784
- glsA (glutaminase 1): acts upstream of or within, IEP PMID:12730179; IMP PMID:23337585
- hchA (protein/nucleic acid deglycase 1): acts upstream of or within, IMP PMID:17158627
- hdeB (periplasmic acid stress chaperone HdeB): acts upstream of or within, IDA PMID:17085547; IMP PMID:17085547
- mgrB (PhoQ kinase inhibitor): involved in, IMP PMID:19734312
- safA (two-component system connector SafA): acts upstream of or within, IEP PMID:20603130; EXP PMID:21193607
- sodA (superoxide dismutase (Mn)): acts upstream of or within, IMP PMID:20305033
- yagU (DUF1440 domain-containing inner membrane protein YagU): acts upstream of or within, IEP PMID:17026754; IMP PMID:17026754
- yceO (DUF2770 domain-containing protein YceO): acts upstream of or within, IMP PMID:19734312
- ydeP (putative oxidoreductase YdeP): acts upstream of or within, EXP PMID:12399493; IMP PMID:12694615
- ygiN (putative quinol monooxygenase YgiN): acts upstream of or within, IEP PMID:18302792 | involved in, IBA
- yqgB (acid stress response protein YqgB): acts upstream of or within, IMP PMID:19734312

Further genes annotated to more specific terms (25):
adiC, ariR, cadB, clcA, dctR, drpB, epmA, frc, gadE, hdeA, iraM, lfgB, oxc, rcsB, speF, ybiJ, ycfJ, ycgZ, ydgU, yhcN, yhdV, yhiM, yjaA, yjcB, yodD
